Organism: Candida parapsilosis CDC317
Source: Gene Ontology annotations
Aspect: biological process
Evidence codes: IMP mutant phenotype

Genes annotated directly (3):
- BCR1 (transcription factor BCR1): acts upstream of or within, IMP PMID:22145027; IMP PMID:17586721
- EFG1 (KilA-N domain-containing central transcriptional regulator EFG1): acts upstream of or within, IMP PMID:23895281
- FAS2 (trifunctional fatty acid synthase subunit): acts upstream of or within, IMP PMID:20027295

GO term: single-species biofilm formation on inanimate substrate
A process in which microorganisms of the same species attach to and grow on an inanimate surface such as a rock or pipe, and produce extracellular polymers that facilitate attachment and matrix formation, resulting in an alteration in the phenotype of the organisms with respect to growth rate and gene transcription.
Identifier: GO:0044011
Parent terms: is a single-species submerged biofilm formation
